regulation of chromosome segregation
Xenopus tropicalis, Gene Ontology annotations

Any process that modulates the frequency, rate or extent of chromosome segregation, the process in which genetic material, in the form of chromosomes, is organized and then physically separated and apportioned to two or more sets.

Identifier: GO:0051983
Parent terms: is a regulation of cell cycle process
Regulates: regulates chromosome segregation
Child terms with annotated genes: regulation of sister chromatid segregation (32); positive regulation of chromosome segregation (2); negative regulation of chromosome segregation (14); regulation of chromosome separation (24)
Aspect: biological process
Evidence codes: ISS sequence or structural similarity

Genes annotated directly (1):
- ppp2r2d (protein phosphatase 2 regulatory subunit B, delta): acts upstream of or within, ISS

Further genes annotated to more specific terms (33):
rcc2, cdc27, cdk5rap2, kntc1, tex14, klhl22, anapc11, fbxo5, cenpe, mad1l1, lcmt1, cdc23, znf207, mad2l1, anapc5, bub3, nek6, bub1, zwilch, spdl1, zw10, ndc80, anapc15, anapc2, bub1b,
cul3, ttk, anapc4, aurkb, anapc7, anapc1, cdc16, rmi2
